Organism: Mus musculus
Source: Gene Ontology annotations
Aspect: biological process
Evidence codes: IEA electronic annotation; ISO sequence orthology

Genes annotated directly (2):
- Tek (TEK receptor tyrosine kinase): involved in, IEA
- Tnf (tumor necrosis factor): involved in, IEA; ISO

Further genes annotated to more specific terms (56):
Abl1, Abl2, Ager, Angpt1, Angptl4, Ano6, Bmp4, Braf, Ccl2, Cd160, Cd248, Cd40, Cd40lg, Cdh5, Col18a1, Ecscr, F3, Fasl, Fga, Fgb, Fgf21, Fgg, Foxo3, Gas6, Gata2,
Gata3, Gper1, Icam1, Il10, Il13, Il4, Itga4, Itgb3, Kdr, Krit1, Mapk7, Ndnf, Nfe2l2, Ngfr, Pak4, Pdcd4, Pdpk1, Plcg1, Prkci, Ptpn1, Ramp2, Rgcc, Scg2, Sema5a, Serpine1,
Tert, Tgfb1, Thbs1, Tnfaip3, Tnip2, Xbp1

GO term: regulation of endothelial cell apoptotic process
Any process that modulates the frequency, rate or extent of endothelial cell apoptotic process.
Identifier: GO:2000351
Synonyms: regulation of apoptosis of endothelial cells; regulation of endothelial cell programmed cell death by apoptosis; regulation of killing of endothelial cells; regulation of programmed cell death of endothelial cells by apoptosis; regulation of programmed cell death, endothelial cells
Parent terms: is a regulation of apoptotic process
Regulates: regulates endothelial cell apoptotic process
Child terms with annotated genes: negative regulation of endothelial cell apoptotic process (33); positive regulation of endothelial cell apoptotic process (24)
